lateral cell cortex
Macaca mulatta, Gene Ontology annotations

The region directly beneath the plasma membrane of the lateral portion of the cell.

Identifier: GO:0097575
Parent terms: is a cell cortex region; part of lateral part of cell
Aspect: cellular component
Evidence codes: IEA electronic annotation

Genes annotated directly (2):
- GPSM2 (G protein signaling modulator 2): located in, IEA
- NUMA1 (nuclear mitotic apparatus protein 1): located in, IEA
